# canonical Wnt signaling pathway involved in positive regulation of epithelial to mesenchymal transition (GO:0044334)

Organism: Mus musculus
Source: miEAA, GO Annotations indirect mature

microRNAs (18):
mmu-miR-344d-3p, mmu-miR-410-3p, mmu-miR-9-5p, mmu-miR-466f-3p, mmu-miR-690, mmu-miR-210-3p, mmu-miR-434-3p, mmu-miR-703, mmu-miR-155-5p, mmu-miR-124-3p, mmu-miR-362-5p, mmu-miR-200a-3p, mmu-miR-324-3p, mmu-miR-344e-3p, mmu-miR-203-5p, mmu-miR-17-5p, mmu-miR-680, mmu-miR-185-5p
